microRNA set: TRAM1
Species: Homo sapiens
Database: miEAA, NPInter mature

microRNAs (99):
- hsa-miR-96-3p
- hsa-miR-940
- hsa-miR-607
- hsa-miR-3148
- hsa-miR-2277-3p
- hsa-miR-3201
- hsa-miR-548x-3p
- hsa-miR-3123
- hsa-miR-195-3p
- hsa-miR-548c-3p
- hsa-miR-34b-3p
- hsa-miR-224-3p
- hsa-miR-15b-3p
- hsa-miR-497-3p
- hsa-miR-10a-3p
- hsa-miR-15a-3p
- hsa-miR-616-3p
- hsa-miR-632
- hsa-miR-509-3-5p
- hsa-miR-299-3p
- hsa-miR-142-3p
- hsa-miR-302a-3p
- hsa-miR-34c-3p
- hsa-miR-545-3p
- hsa-miR-495-3p
- hsa-miR-514a-3p
- hsa-miR-187-3p
- hsa-miR-199a-3p
- hsa-miR-891b
- hsa-miR-141-3p
- hsa-miR-377-3p
- hsa-miR-190b-5p
- hsa-miR-3190-5p
- hsa-miR-3065-3p
- hsa-miR-764
- hsa-miR-33a-3p
- hsa-miR-589-3p
- hsa-miR-146b-3p
- hsa-miR-520d-3p
- hsa-miR-124-3p
- hsa-miR-9-3p
- hsa-miR-29c-3p
- hsa-miR-181a-2-3p
- hsa-miR-6838-5p
- hsa-miR-93-3p
- hsa-miR-4298
- hsa-miR-7-2-3p
- hsa-miR-633
- hsa-miR-548p
- hsa-miR-3163
- hsa-miR-3133
- hsa-miR-489-3p
- hsa-miR-409-3p
- hsa-miR-519e-3p
- hsa-miR-323a-3p
- hsa-miR-373-3p
- hsa-miR-570-3p
- hsa-miR-708-3p
- hsa-miR-125a-3p
- hsa-miR-3121-3p
- hsa-miR-103a-2-5p
- hsa-miR-146a-3p
- hsa-miR-936
- hsa-miR-196b-3p
- hsa-miR-873-5p
- hsa-miR-3120-3p
- hsa-miR-552-3p
- hsa-miR-561-3p
- hsa-miR-617
- hsa-miR-200a-3p
- hsa-miR-190a-5p
- hsa-miR-3180-3p
- hsa-miR-524-3p
- hsa-miR-4261
- hsa-miR-922
- hsa-miR-4288
- hsa-miR-656-3p
- hsa-miR-515-3p
- hsa-miR-514b-3p
- hsa-miR-199b-3p
- hsa-miR-384
- hsa-miR-548d-3p
- hsa-miR-1279
- hsa-miR-107
- hsa-miR-665
- hsa-miR-542-3p
- hsa-miR-509-3p
- hsa-miR-155-3p
- hsa-miR-494-3p
- hsa-miR-376a-3p
- hsa-miR-7-1-3p
- hsa-miR-183-3p
- hsa-miR-16-1-3p
- hsa-miR-3149
- hsa-miR-1283
- hsa-miR-934
- hsa-miR-424-3p
- hsa-miR-1303
- hsa-miR-376b-3p
